Organism: Mus musculus
Source: ChIP-Atlas target genes
Method: ChIP-seq peaks within 1 kb of the transcription start site, averaged over public experiments; at most 1,000 genes are listed

Genes ranked by mean peak score (1000):
Zdhhc6, Vti1a, Asmt, Exd1, Chp1, Ube2o, Rc3h2, Ttc9b, Tjp2, Tpgs2, AW554918, Mettl25, Ccdc59, Syt11, Pnpla6, Npas4, Phf21a, Hjurp, A730008H23Rik, Sfi1, Map9, Ctnnb1, Tigar, Tomt, Lamtor1,
Oasl1, Limk2, Sirt6, Cacng2, Pcyox1l, Sspn, Rps29, Pick1, Mterf1a, Hlcs, Tinf2, Zfp335, Zfp287, Mterf1b, Tatdn3, Nsl1, Scoc, Ctdsp1, Hmgn1, Cep78, Sympk, Dynlt2a2, Dynlt2a3, Foxa3, St6galnac6,
Ccdc88a, Polr2e, Insig1, Tuba1a, Zeb1, Ppid, Tcte3, Pcx, Arih1, Slc25a46, H4c3, Mapk6, Tdrkh, Abcc10, Ermardl1, Rsrc2, Kntc1, Ccdc126, Calm3, Rwdd1, Psmc4, Gmfb, Dyrk1a, Ermardl2, Mis18bp1,
Mrps18c, Helq, Crtac1, Polr1has, Polr1h, Tax1bp3, Emc6, Tecpr2, Cinp, Gpcpd1, Mmaa, Bbs10, Get1, Tfap4, Ddx41, Tubgcp5, Arf1, Zup1, Zbtb21, Htra2, Ankrd24, Pwwp2a, Zbtb40, Tmem184c, Cnot8,
Cltc, Snx11, Fbxw7, Zfp41, Srrd, Hps4, Ermard, Man1b1, Asf1b, Chd1l, Eif2b3, Med16, Gorasp2, Zfp142, Bcs1l, Rrp1, H4c18, Ccdc124, Tmed2, Sde2, Zfp14, Usp35, Kctd21, Pld3, 2310022A10Rik,
Fra10ac1, Gpatch3, Srebf1, Pbx4, H3c6, Dnajc27, Pold2, Trappc9, Psmb2, Mypop, Mia3, Uchl5, Ro60, Tbcd, Flywch1, Nme1, Letmd1, Psmd3, Chd8, Cstpp1, Chst12, Slc33a1, Mapkbp1, Ing3, Tsga10,
Gtf2a1, Thop1, Nrxn2, Ddx20, Esyt2, Dnajc10, Pik3c2a, Pabpn1, Spring1, Rnft2, Ocel1, Zbtb44, Kifc1, Ssbp1, Jup, Ap1m1, Prkrip1, Vps33a, Kctd5, Sgta, Nop14, Grk4, Tubgcp3, Ints4, Foxj3,
Gtf2b, H4c11, Tnfaip1, Ift20, Vps26c, Lrrc20, Snrpc, Trim59, Mphosph9, Mtrfr, Arrdc2, Arl6ip1, Zfp346, Cenps, Cdc34, Nup205, Frg2f1, Gm13285, Clpb, Tmtc3, Cep290, Mtf2, Zfat, Got1, Mpp7,
Macroh2a2, Slc25a4, Ap1s1, Crem, Mvk, Mmab, Mfsd8, Stag1, Rabl2, Cdc5l, Adnp, Dgat1, Egfl7, S100pbp, Micu2, Ube3c, Srsf7, Pde8a, Yars1, Lman1, Eya3, Akap13, Arid5a, Abhd18, Nup54,
Smg9, Msh6, Polr3f, Dzank1, Sh3gl1, Angel2, Rab33b, Zc3h3, Ipo8, Xtbd1, Ppp1r8, Adam10, Naa35, M6pr, Nfat5, Maco1, Polr3e, Notch2, Ddhd2, Dhx8, Eapp, Zscan25, Kifc5b, Rassf8, Ap1g1,
Rdm1, Gm13290, Gm13289, Timm17a, Wtap, Tmem250, H4c4, Taf13, Pitrm1, Tox4, Rab2b, Cfap96, Clcn3, Tmem237, Tbc1d10b, Rbsn, Zbed4, Mylpf, Rubcn, Ddost, Adss, Cdk11b, Mapk14, Exoc5, Ap5m1,
Hexb, Rpl3, Katnal1, Rapgef6, Idh1, Cyb5r4, Copb2, Cutc, Cox15, Aktip, Plekhg2, Scrib, Tmem64, Polr2a, Vstm2l, Rlf, Gga1, Stxbp4, Cox11, Spdye4b, Rbak, Zpr1, Mob4, Prdx1, Pcbp2,
Vamp1, Snd1, Brpf1, Cep164, Ssbp2, Bod1l, Ep400, Map3k3, Snx5, Mgme1, Cpne2, Cnnm3, Cdk5rap2, Raly, Dpy19l4, Cherp, Slc39a3, Hsp90aa1, Utp3, Zfp623, Rtf2, Actr3, Sh3glb2, Mtres1, Ulk4,
Cmtr2, Xkr7, Trmt2a, Ranbp1, Maz, Azin1, Wbp2, Dgki, Snai1, Ints10, Ift46, H4c14, Kbtbd3, Aasdhppt, Nabp2, Itpa, Tubg1, Retreg3, Arhgap35, Spty2d1, Psmg2, Mrpl45, Zfp607b, Ssna1, Mthfd2,
Anapc2, Scamp4, Hspa8, Adat3, H4c9, Gtf2e2, Myo5a, Vps37b, Ap1ar, Tmed5, Ccdc18, Sptan1, Atp6v1c1, Edrf1, Pkm, Polk, Cert1, Calm1, H3f3b, Tex14, Braf, Prkab1, Dennd6b, Phax, Aldh7a1,
Calm2, Kbtbd8, Hsph1, Supt4a, Akr1b1, Pigm, Tyw1, Slc4a8, Sec22a, Ccdc71, Slc39a13, Birc6, Cox5b, Troap, Naa40, Birc2, Tut7, Nuf2, Ndufaf5, Esf1, Rab8a, Zfp658, Klhdc10, Ccar1, Rab23,
Cfap20, H2bc18, Spg11, Cct4, Tsen54, Dhx16, Pcnx4, Poc5, Zdhhc12, H1f2, Ist1, Ddx55, Vps29, Rad9b, Gpat4, Wipi2, Cdc73, Homer1, Pdcd5, Cnpy3, Agk, Napa, Mrpl30, Mitd1, Urb2,
Taf5l, Pole4, Tfrc, Cox18, Tprkb, Pafah2, Nat8f1, Mrps30, Fnip2, Ufl1, Slc35a1, Fam171b, Lacc1, Ccdc122, Kxd1, Vcl, Rfc5, Timm13, Psmd8, Ppib, H4c17, Otud6b, Zfp213, Zfp846, Ubxn6,
Lrp11, Ing1, Prkcsh, Odad3, Rpia, Arf3, Zfand2a, Fitm2, Mrnip, Osgin2, Tob2, Arl6, Bsg, Jam3, Rpl41, Zfp1, Mrpl39, Ccnt1, Atg16l2, Ufsp2, Rrbp1, Acad9, Cdk13, Elovl5, Scaf8,
Irak1bp1, Wdr47, Rpf1, Pwwp3a, Cpsf1, Serpini1, Pdcd10, D030056L22Rik, Adprs, Usp12, Fam53a, Hexim2, Rgl1, Arpc5, Mpc2, Dcaf6, Ankrd37, Eloc, Esco1, Cep76, G3bp2, Nipsnap2, Nsfl1c, Mtmr6, Tpk1,
Bbs2, Pcf11, Htt, H3c14, Cipc, Stk32c, Zbtb6, Celsr3, Gtf3c6, Gpn3, Fam216a, Tex9, Ranbp2, Ube2q1, Rhot1, Hint3, Tmem39a, B230219D22Rik, Erlin2, Zfp622, Borcs7, Pradc1, Cct7, Epg5, Sys1,
Hace1, Surf6, Gm13288, Gorab, Pabpc1, Rps3a1, Ints9, Hmbox1, Ccdc9, Ercc6l2, Hmgcs1, Mmadhc, Dap, Uvssa, Dcp1a, Tbc1d23, Mettl17, Zcwpw2, Azi2, Map4, Anapc11, Alyref, Slc61a1, Ankrd40, Med6,
Clptm1l, Tpgs1, Fyttd1, Pcmtd1, Hmgb2, Tcta, Rhoa, Med1, Invs, Erp44, Trappc8, Rnf7, Asf1a, U2surp, Rasa1, Tmem65, Pold3, Thap7, Ralgapa1, Snx17, Mob3a, Eif2b4, Anks3, Dnaaf8, Zfp382,
Pdia4, Ppme1, C2cd3, Cdkn2aip, Suclg1, Trerf1, Ift122, Dguok, Etfdh, 4930579G24Rik, Hnrnpf, Srsf1, Zc3h15, Ulk2, Dynlt2b, Ift57, Nfya, Ptpn4, H3c15, Rmnd1, Dcph1, Sec31a, Epc1, Rnf44, H2ac18,
Snx2, Ubxn2a, Plekha1, Slc30a5, Atg5, Tnrc6b, Kbtbd7, Usp32, H2ac19, Mbd2, Faf1, Ptcd1, Cpsf4, Skp2, Lmbrd2, Prrc2a, Apba3, Mtmr14, Fxr2, Farp2, Eps15l1, Slc3a2, Rnf216, Trmt5, Slc38a6,
Birc5, Ahctf1, Gclm, Mysm1, Cd2bp2, Spop, H1f4, Rps20, Ttc32, Nsrp1, Shfl, Borcs5, Caskin2, Lmbr1l, Hes1, Nabp1, Zfp959, Tmem116, Sufu, Map3k2, Sarnp, Ormdl2, Taok2, Atad2, Josd2,
Mfap3, Fam114a2, Haus4, Inpp5k, Nup93, Ilf3, Raf1, Sf3b5, Gtf3c1, Erp29, Katnip, Usp42, Tmem209, Ssmem1, Tpp2, Usp53, Sf3b2, Ttc21a, Gorasp1, Msmo1, Srd5a3, Mllt1, Exd2, Psph, Iqch,
Cct6a, Aagab, A430005L14Rik, Zfyve1, Tssk6, Ndufa13, Rnf187, Zfp664, Ccdc92, Xpa, Stk38l, Kdm3a, Casp8ap2, Ptcd2, Nelfa, Mrps27, Cfap97, Dnajb12, Urgcp, Nubp1, Eps15, Hspa14, Cdnf, Rnf149, Cct8,
Zfp119a, Tbcb, Polr2i, H4c12, H3c13, Rufy3, Ndufs4, Nol8, Cenpp, Poldip3, Prkag2, Papss1, Ythdf2, Dnajc16, 2310057M21Rik, Ahcyl2, Iqsec3, Arrb2, Diablo, Prdm4, Rer1, Pfas, Morn1, Spast, Khsrp,
Slc9a1, Ppp4r2, Mtmr10, Sf3b1, Ppif, Them4, Kctd17, Fkbp1a, Pak4, Bbc3, Gipc1, Prpf19, Anapc10, Abce1, Pcid2, Cul4a, Gins3, Scrn3, Cirsr, Tial1, Med26, Abi2, Xpot, Osbpl8, Cdk20,
Sec61a1, Ccdc57, Pa2g4, Ran, Dclre1b, Btbd9, Ap4b1, Psmd5, Cep85, Oard1, Ptk2, Nbn, Hps3, Suz12, Polg, B9d1, Nagk, Pars2, Galk2, Caprin2, A130010J15Rik, Akap10, Camsap1, Mex3b, Clybl,
Ilrun, Tfg, Pisd, Polr2j, Ccny, Srsf10, Piezo1, Cyren, Ccdc107, Fbxo15, Msh3, Dhfr, Zmym6, Rbpj, Rbm25, Pstk, Polr3k, Lrrc27, Sgpl1, Hspa4, Gpr19, Timm21, Kpna3, Zranb1, Gadd45a,
Kctd18, Sfr1, Cops2, Tmcc2, Mbd4, Fdft1, Arhgap30, Mief1, Thap12, Zc3h6, G3bp1, Eif4b, Snapc1, Saraf, Tbc1d2, Smim14, Klhdc8b, Cenpu, Ccna2, Kmt2a, Asxl2, Ddx50, Gmcl1, Chfr, Ndufs7,
Cln5, Zfp280d, Hmgcr, Matcap2, Zfp568, Kansl3, Iffo2, Btbd8, Mtrex, Dhx29, Chmp5, Bag1, Rfc1, Strn3, Hat1, Edem2, Tnks, Tmx1, Ccnt2, Czib, Nlrx1, Dars2, Rab10, Tube1, Fam229b,
Tdp2, Acot13, Izumo4, Paip2b, Zfp661, Wfs1, Tmed3, Ddx59, Nup85, Pex3, Adat2, Vamp4, Wwp1, Smim8, Ifrd1, Nbeal1, Ect2, Rap2a, Ehd1, H2bc4, H2ac6, Dcaf12, Zfp13, Psma6, Cend1,
Atp9b, Dnajb1, Fasn, Serinc1, Fam3c, Slain2, Disp2, Phf7, Nudt9, Ndfip2, Bap1, Fbf1, Esyt1, Wwox, Tcf25, Aspscr1, Aasdh, Rnf166, Ctu2, Npm1, Clcn4, Ino80, Zfp148, Dgcr8, Calr,
Rfx1, Atl2, Orc4, Mbd5, Ebag9, Cenpf, Ndufa9, Tram1, Scfd1, Zfp398, Spa17, Slbp, Siae, AW549877, Fam53c, Dhodh, Rrm1, Slc25a19, Gpatch8, Seh1l, Neurl4, 2810408A11Rik, Golga7, Cluh, Ppia,
H2ax, Abhd4, Kifap3, Adrm1, Mkrn1, Grk6, Tmed1, Uspl1, Yif1b, Ift140, Stat1, Ano6, Polr3g, Mblac2, Zfp341, Morc3, Thumpd3, Nup58, Ermp1, Lrrc49, Cyrib, Usp8, Lss, Ippk, Arfip1,
Mcph1, Fancc, Prcc, Cdc42se2, E4f1, Pgp, Diaph1, Dnajb9, Wdr18, Slc18a1, Atp6v1b2, Poli, Cap1, Mrps33, Rheb, Repin1, P4hb, Avl9, Top3b, Nktr, H3c7, Dynlt1b, Tctn3, Pigt, Entpd1,
Sec61b, Alg2, Styxl1, Mdh2, Sh3glb1, Klhl20, Vps18, Nat9, Hif1an, Washc4, Prpf38a, Orc1, Ikbip, Apaf1, Anapc4, H2bc12, H2ac12, Sdf2l1, Lrrc8a, Strn, Pip4k2a, Pcm1, Tpt1, Hs1bp3, Tex30

Factor: Kdm1a (lysine (K)-specific demethylase 1A)
